Phenotype: decreased size of the Meckel's cartilage
Species: Xenopus tropicalis
Database: Xenbase phenotype annotations
Description: An abnormal reduction in the size of the Meckel's cartilage.
Identifier: XPO:0103350
Synonyms: abnormally small Meckel's cartilage

Genes whose perturbation gives this phenotype (1):
- coxfa4 (cytochrome c oxidase associated subunit FA4): CRISPR PMID:39967265
